SLC2A5 (Homo sapiens): relations recorded in curated interaction databases

SLC2A5 interacts with ALDH1L1 (BioGRID) [PMID 33961781]; ARL13B (IntAct/BioGRID) [PMID 32296183]; ATF2 (BIND) [PMID 15546613]; ATP12A (IntAct/BioGRID) [PMID 28514442, 33961781]; ATP2B2 (IntAct/BioGRID) [PMID 28514442, 33961781]; ATP6V0B (IntAct/BioGRID) [PMID 32296183]; CCL5 (IntAct/BioGRID) [PMID 21988832]; COMT (IntAct/BioGRID) [PMID 32296183]; E2F1 (BIND) [PMID 11799066, 11799067, 15706352, 15731768]; E2F2 (BIND) [PMID 15706352]; E2F3 (BIND) [PMID 15706352]; E2F4 (BIND) [PMID 11799066, 11799067, 15525513, 15706352, 15782160, 15861133]; ECPAS (IntAct/BioGRID) [PMID 28514442]; EGR2 (BIND) [PMID 11909874]; EGR3 (BIND) [PMID 11909874]; EVI2B (IntAct/BioGRID) [PMID 32296183]; FCRL3 (IntAct/BioGRID) [PMID 32296183]; FITM2 (IntAct/BioGRID) [PMID 28514442, 33961781]; FOXM1 (BIND) [PMID 15654331]; FTO (BioGRID) [PMID 33961781]; JARID2 (BIND) [PMID 15542826]; JUN (BIND) [PMID 15546613]; KDM5A (BIND) [PMID 15949438]; LMBRD2 (IntAct/BioGRID) [PMID 28514442, 33961781]; LMNA (BioGRID) [PMID 24623722].
SLC2A5 interacts with LPGAT1 (BioGRID) [PMID 33961781]; MBD1 (BIND) [PMID 14633992]; MECP2 (BIND) [PMID 14633992]; MED6 (BIND) [PMID 15808511]; MGST3 (IntAct/BioGRID) [PMID 32296183]; MTERF3 (IntAct/BioGRID) [PMID 32296183]; OSBPL6 (IntAct/BioGRID) [PMID 28514442, 33961781]; PAGE1 (IntAct/BioGRID) [PMID 32296183]; PARP1 (BIND) [PMID 15808511]; POLR2A (BIND) [PMID 15899964]; RB1 (BIND) [PMID 15949438]; RBFOX3 (IntAct/BioGRID) [PMID 28514442, 33961781]; RBL2 (BIND) [PMID 15525513, 15861133]; RHOBTB1 (BIND) [PMID 15949438]; RPSA (IntAct/BioGRID) [PMID 21988832]; SCN3B (IntAct/BioGRID) [PMID 32296183]; SLC7A3 (IntAct/BioGRID) [PMID 28514442, 33961781]; SMARCA4 (BIND) [PMID 15780937]; TAF1 (BIND) [PMID 15899964, 15988478]; THRA (BIND) [PMID 15808511]; TMEM130 (IntAct/BioGRID) [PMID 32296183]; TMEM237 (IntAct/BioGRID) [PMID 32296183]; USP40 (BioGRID) [PMID 35605301]; ZBTB33 (BIND) [PMID 15543138]; ZMPSTE24 (IntAct/BioGRID) [PMID 28514442].